Disease: glycogen storage disease Ib
Species: Rattus norvegicus
Database: Rat Genome Database disease ontology annotations
Description: A glycogen storage disease I that has material basis in homozygous or compound heterozygous mutation in the G6PT1 gene (SLC37A4), which encodes glucose-6-phosphate translocase, on chromosome 11q23.
Identifier: DOID:0081330
Synonyms: glucose-6-phosphate transport defect; glycogen storage disease type IB; GSD1B; GSD Ib
Parent terms: is a autosomal recessive disease; is a glycogen storage disease I
Evidence codes: ISO sequence orthology; ISS sequence or structural similarity

Genes annotated directly (1):
- Slc37a4 (solute carrier family 37 member 4): ISO from CTD; ISO from OMIM; ISO from ClinVar PMID:10026167; 2 more
